Organism: Arabidopsis thaliana
Source: Gene Ontology annotations
Aspect: biological process
Evidence codes: IDA direct assay; IMP mutant phenotype

Genes annotated directly (2):
- SWEET17 (Nodulin MtN3 family protein): involved in, IMP PMID:24381066
- VGT1 (vacuolar glucose transporter 1): acts upstream of or within, IDA PMID:17284600

Further genes annotated to more specific terms (1):
SWEET16

GO term: fructose transmembrane transport
The directed movement of fructose into, out of or within a cell, or between cells, by means of some agent such as a transporter or pore. Fructose exists in a open chain form or as a ring compound. D-fructose is the sweetest of the sugars and is found free in a large number of fruits and honey.
Identifier: GO:0015755
Parent terms: is a hexose transmembrane transport
Child terms with annotated genes: fructose export from vacuole to cytoplasm (2)
